positive regulation of blood vessel endothelial cell migration (GO:0043536)
Homo sapiens, miEAA, GO Annotations mature

microRNAs (11):
- hsa-miR-126-3p
- hsa-miR-135b-5p
- hsa-miR-143-3p
- hsa-miR-200a-3p
- hsa-miR-210-3p
- hsa-miR-221-3p
- hsa-miR-30a-3p
- hsa-miR-31-5p
- hsa-miR-342-5p
- hsa-miR-499a-3p
- hsa-miR-939-5p
